Set: KIS
Species: Homo sapiens
Database: Harmonizome dataset Kinase Library Serine Threonine Kinome Atlas
Description: U2AF homology motif (UHM) kinase 1. The gene encodes a serine/threonine protein kinase that promotes cell cycle progression through G1 by phosphorylation of the cyclin-dependent kinase inhibitor 1B (p27Kip1), which causes nuclear export and degradation. The encoded protein is also thought to function in the adult nervous system and the gene has been associated with schizophrenia. Alternative splicing results in multiple transcript variants. [provided by RefSeq, May 2010] (NCBI Entrez Gene Database, 127933)
Set type: kinase
Association: substrate-kinase associations from high-thorughput phosphoproteomics data
Measurement: protein phosphorylation by PSPA

Genes (100):
CHD7, MAP7D1, PPARGC1B, MLXIP, TNRC6C, SOX3, SOX7, AKAP1, UCK1, TANC2, PKNOX1, MAP7D3, C1orf226, AIF1L, TASOR, SREBF2, MKI67, EPS8, ANKRD12, PRMT2IP, SCAF4, SCAF1, KMT2B, AVEN, DNMT3A,
KIAA0232, PHLDB3, MON1B, SH3D19, MYO18B, GPHN, STRN3, STAC2, ADD2, SEMA4C, SEMA4F, C2CD3, MYT1, PLEKHA6, RAB44, AFDN, TFPT, MBD1, VIRMA, AMPH, VAT1, ICE1, RERE, BRSK2, BCL11B,
VPS13D, SAMD1, FBXO46, NFATC1, ZNF142, TMEM131, PHF1, NIPBL, ENOX2, ZFPM1, KLRG2, SRSF11, KLC2, SCRIB, COBLL1, UFD1, ABI1, ADCY6, BCL9, KLHDC4, EAF1, SKIL, SMARCC2, ERF, TBC1D10B,
ZNRF3, FAM117A, SYNRG, DIDO1, POLL, KAT2B, EXOC6, EXOC8, DCHS1, BRPF1, CHD3, PRKAR1B, PRKAR1A, COL22A1, RPGRIP1L, MAP3K12, ZC3H18, ASAP1, KCNK5, PALMD, SULT2B1, CRYBG3, KAZN, SF1, CHD4
